# NONMMUG017978

Organism: Mus musculus
Source: miEAA, NPInter precursor

microRNAs (3):
- mmu-mir-208b
- mmu-mir-27a
- mmu-mir-27b
